GO term: female pronucleus
Species: Sus scrofa
Database: Gene Ontology annotations
Description: The pronucleus originating from the ovum that is being fertilized.
Identifier: GO:0001939
Parent terms: is a pronucleus
Aspect: cellular component
Evidence codes: IBA biological aspect of ancestor; IEA electronic annotation

Genes annotated directly (1):
- STPG4 (sperm-tail PG-rich repeat containing 4): is active in, IBA | located in, IEA

Genes annotated directly: located in, IEA (5):
- AKAP8 (A-kinase anchoring protein 8)
- METTL23 (methyltransferase like 23)
- RIF1 (replication timing regulatory factor 1)
- SLC2A1 (solute carrier family 2 member 1)
- TET3 (tet methylcytosine dioxygenase 3)
